# diablo

Organism: Homo sapiens
Source: Harmonizome dataset GeneRIF Biological Term Annotations
Set type: biological term
Association: gene-biological term associations from literature-supported statements describing functions of genes
Measurement: association by literature curation

diablo, IAP-binding mitochondrial protein. This gene encodes an inhibitor of apoptosis protein (IAP)-binding protein. The encoded mitochondrial protein enters the cytosol when cells undergo apoptosis, and allows activation of caspases by binding to inhibitor of apoptosis proteins. Overexpression of the encoded protein sensitizes tumor cells to apoptosis. A mutation in this gene is associated with young-adult onset of nonsyndromic deafness-64. Alternative splicing results in multiple transcript variants encoding different isoforms. [provided by RefSeq, May 2013] (NCBI Entrez Gene Database, 56616)

Genes (5):
BIRC6, BCL2L1, BIRC3, CASP3, DIABLO
